# cellular response to 2,3,7,8-tetrachlorodibenzodioxine

Organism: Mus musculus
Source: Gene Ontology annotations
Aspect: biological process
Evidence codes: IDA direct assay; IEA electronic annotation; ISO sequence orthology

Any process that results in a change in state or activity of a cell (in terms of movement, secretion, enzyme production, gene expression, etc.) as a result of a 2,3,7,8-tetrachlorodibenzodioxine stimulus.

Genes annotated directly (3):
- Slc46a3 (solute carrier family 46, member 3): involved in, IDA PMID:33436590
- Ahr (aryl-hydrocarbon receptor): involved in, IDA PMID:33436590; ISO; IEA
- Pde2a (phosphodiesterase 2A, cGMP-stimulated): involved in, ISO

Identifier: GO:1904613
Synonyms: cellular response to dioxin; cellular response to TCDD
Parent terms: is a cellular response to chemical stimulus; is a response to 2,3,7,8-tetrachlorodibenzodioxine
